PCDHA13 (Homo sapiens): relations recorded in curated interaction databases

PCDHA13 interacts with PCDHA10 (IntAct/BioGRID) [PMID 28514442, 33961781]; PCDHA8 (BioGRID) [PMID 33961781]; ZNF786 (IntAct/BioGRID) [PMID 28514442, 33961781].